ATOH1 (atonal bHLH transcription factor 1)
Homo sapiens, GTRD 20.06

Method: at least one ChIP-seq meta-cluster of the factor in the promoter, -1000 to +100 bp from the transcription start site

Bound genes (2630):
A2M-AS1, AAAS, AARS2, ABCA2, ABCA7, ABCB10, ABCB6, ABCB8, ABCB9, ABCC10, ABCE1, ABCF2, ABCG4, ABHD17B, ABR, AC002101.1, AC002310.2, AC004771.3, AC005070.3, AC005100.1, AC005332.4, AC005523.1, AC006115.1, AC006238.1, AC007493.2,
AC007881.3, AC008686.1, AC008764.7, AC008875.1, AC008897.2, AC008897.3, AC009126.1, AC009127.1, AC010325.2, AC010761.6, AC011396.1, AC011450.1, AC011731.1, AC012081.1, AC012313.9, AC012368.1, AC015813.1, AC015908.3, AC020922.4, AC020978.5, AC022007.1, AC022098.4, AC022182.2, AC022447.2, AC024075.1,
AC024610.2, AC025370.1, AC025437.1, AC025580.3, AC025766.1, AC026367.3, AC027287.2, AC027307.1, AC027796.1, AC027801.3, AC034187.1, AC051619.4, AC062015.1, AC063923.2, AC064807.3, AC064836.3, AC067750.1, AC067960.1, AC068473.5, AC068987.2, AC073487.1, AC073508.3, AC084781.1, AC087289.2, AC090617.1,
AC090844.2, AC091965.1, AC092611.3, AC092620.2, AC093496.1, AC099524.1, AC099788.1, AC100791.2, AC104187.1, AC104564.4, AC104985.2, AC105271.1, AC106789.1, AC107905.1, AC108704.1, AC109479.3, AC113398.2, AC124067.1, AC129510.1, AC131211.1, AC131254.2, AC131934.1, AC133552.5, AC134312.6, AC135048.3,
AC135050.5, AC135178.4, AC135371.1, AC142472.1, AC145207.7, AC211433.2, ACAN, ACAP3, ACBD4, ACBD7, ACE, ACER2, ACO1, ACOT11, ACOX3, ACP2, ACSF2, ACSF3, ACTA1, ACTL6A, ACTN3, ACTR6, ADAM11, ADAMTSL5, ADAP1,
ADAP2, ADCK5, ADCY5, ADCY6, ADCY6-DT, ADCY9, ADGRB2, ADGRE5, ADGRG1, ADIPOR1, ADO, AF111167.1, AFAP1, AFDN, AFF4, AFF4-DT, AFG3L1P, AFG3L2, AFP, AGTPBP1, AHCYL2, AIRIM, AJUBA, AK9, AKAIN1,
AKAP1, AKAP1-DT, AKAP10, AKAP12, AKAP13, AKAP17A, AKNAD1, AKR1D1, AKT2, AL021878.2, AL031710.2, AL031848.1, AL035420.3, AL035427.1, AL049597.2, AL109945.1, AL118558.3, AL121929.1, AL133268.3, AL136181.1, AL137009.1, AL137060.3, AL139193.1, AL157414.1, AL160411.1,
AL161729.2, AL161937.1, AL162151.1, AL162591.2, AL353708.1, AL354733.2, AL354824.1, AL355297.3, AL357127.1, AL357518.1, AL365436.2, AL390816.2, AL391863.2, AL512604.3, AL513534.2, AL589923.1, AL590560.2, AL592071.1, AL596202.1, AL646090.1, AL671710.1, AL929601.1, ALDH5A1, ALDH6A1, ALDH7A1,
ALG2, ALG5, ALK, ALKBH5, ALLC, ALOX12B, ALPL, AMFR, AMIGO3, ANAPC10, ANGPTL2, ANKFY1, ANKRD11-DT, ANKRD13A, ANKRD13B, ANKRD24, ANKRD26, ANKRD33, ANKRD33B, ANO9, ANP32B, ANXA9, AP000757.2, AP001046.1, AP001172.2,
AP001330.4, AP001412.1, AP001432.1, AP002360.2, AP003119.1, AP003128.1, AP003501.1, AP005432.1, AP005482.2, AP1G1, AP1S3, AP2A2, AP3B2, AP3D1, AP3S2, APOL4, APOOL, ARC, ARF3, ARF6, ARHGAP1, ARHGAP26, ARHGAP4, ARHGAP45, ARHGEF18,
ARHGEF28, ARHGEF3, ARHGEF37, ARID1A, ARID1B, ARID4A, ARL1, ARL2, ARL2-SNX15, ARL4A, ARL6IP6, ARMC8, ARMH1, ARMH4, ARRB2, ARSA, ARSG, ASAH2B, ASB8, ASGR1, ASRGL1, ASS1, ASTE1, ASTN2, ASXL1,
ATAD2, ATAD3A, ATAD3C, ATF6B, ATF7IP, ATG13, ATG4C, ATG4D, ATOH8, ATP13A1, ATP2A3, ATP2B1, ATP5F1A, ATP5F1D, ATP5MFP1, ATP6AP2, ATP6V0B, ATP6V0D1, ATP8B2, ATPAF2, ATXN7L2, AUP1, AVIL, B3GNT2, B4GALNT3,
B9D1, BACE1, BACH2, BAIAP2L1, BAIAP3, BANP, BAP1, BAZ1B, BAZ2A, BBS12, BCAR1, BCAR3, BCDIN3D, BCDIN3D-AS1, BCKDK, BCL10, BDNF, BEST3, BHLHE22, BICDL2, BICRAL, BIN3, BIRC3, BMP7, BMP8A,
BMPR1A, BMPR2, BNIP3P11, BNIP3P19, BNIP3P20, BOD1, BOLA1, BPNT1, BRD3OS, BRD4, BRD8, BRF1, BRI3, BRPF1, BSDC1, BSN, BUB1B, C10orf90, C11orf52, C15orf62, C17orf75, C19orf53, C1orf105, C1orf74, C22orf39,
C2orf15, C2orf66, C2orf68, C6orf141, C8orf44, C8orf58, C8orf76, C9orf72, C9orf85, CA13, CA9, CAAP1, CAB39L, CABLES2, CACNA1A, CACNB2, CADPS, CAGE1, CALCP, CALM1, CALR, CAMK2N2, CAMKMT, CAMLG, CAMTA2,
CARHSP1, CARHSP1-DT, CARS2, CASP7, CAST, CASTOR1, CASTOR3P, CATSPERG, CBFA2T2, CBR3-AS1, CBX4, CBX5, CBX6, CCAR2, CCDC117, CCDC12, CCDC136, CCDC146, CCDC159, CCDC163, CCDC18, CCDC183, CCDC28B, CCDC40, CCDC57,
CCDC62, CCDC83, CCDC85A, CCDC86P2, CCDC88A, CCDC88B, CCDC88C, CCDC90B, CCER2, CCNB1, CCND3, CCNG2, CCNJL, CCT4, CCZ1B, CD101-AS1, CD27-AS1, CD274, CD37, CD53, CD68, CD72, CD79B, CDC14A, CDC25A,
CDC25B, CDC25C, CDC27, CDC42BPG, CDC6, CDC73, CDCA3, CDCA7L, CDCP1, CDH15, CDH23-AS1, CDIP1, CDK12, CDK13, CDK19, CDK2AP1, CDK4, CDK5RAP2, CDRT15P3, CEBPB-AS1, CELF2, CENPC, CENPT, CEP104, CEP126,
CEP135, CEP162, CEP250, CEP350, CEP41, CEP44, CEP72, CERK, CERKL, CERS5, CES4A, CFAP210, CFAP298, CFAP298-TCP10L, CFAP65-AS1, CFAP95, CFAP95-DT, CFAP96, CFAP99, CFL1, CFLAR-AS1, CHCHD3, CHCT1, CHD1L, CHD2,
CHD3, CHD7, CHD9, CHIA, CHIC2, CHKB, CHKB-DT, CHMP4B, CHPF, CHRNA1, CHRNB1, CHURC1, CHURC1-FNTB, CIAO1, CIAO3, CIB4, CIC, CIMAP3, CIMIP2C, CINP, CIRBP, CITED2, CIZ1, CLASP2, CLDN4,
CLEC18A, CLEC18C, CLIC4, CLIP1, CLIP4, CLK1, CLN6, CLPB, CLPTM1, CLSPN, CLTC, CLYBL, CMAS, CMIP, CMKLR2, CNDP2, CNIH3, CNOT6, CNOT7, CNP, CNPY3, COG4, COG7, COG8, COL16A1,
COL22A1, COL9A2, COLGALT1, COMMD1, COMMD7, COPS2, COPS7A, COPS7B, CORO2A, CORO7, CORO7-PAM16, COX7C, COXFA4, COXFA4L3, CPEB4, CPM, CPNE8, CPS1, CPT1A, CPVL, CRACDL, CRACR2A, CRADD, CRAMP1, CRAT,
CRCP, CRELD1, CRKL, CROCCP2, CRTAP, CRTC1, CRTC3, CSDE1, CSNK1A1, CSNK1E, CSRNP3, CSRP1, CSRP1-AS1, CSTF3, CSTF3-DT, CT75, CTDP1, CTDSP2, CTIF, CTNNA1, CTNNA1-AS1, CTR9, CUEDC1, CXXC1, CYB561D1,
CYB561D2, CYB5B, CYC1, CYP1B1, CYP2E1, CYP2W1, CYP4B1, CYRIB, CYTH1, CYTIP, DAB1, DACT1, DAD1, DALRD3, DAPL1, DARS1-AS1, DAXX, DAZAP2, DBX2, DCAF6, DCDC2B, DCLRE1A, DCLRE1C, DCTN3, DDIAS,
DDIT4, DDX11L10, DDX17, DDX18, DDX41, DEFB124, DEGS2, DENND1A, DENND2B, DENND4B, DENND5A, DEPP1, DFFA, DFFB, DGCR8, DGKB, DHCR24, DHCR7-DT, DHDDS, DHRS4-AS1, DHRS4L1, DHRS4L2, DHTKD1, DHX30, DHX58,
DIAPH1, DIP2C-AS1, DIPK1B, DISC1, DKK2, DLEU2, DLG4, DLL3, DLL4, DLX4, DMPK, DMRTA1, DMTF1, DMTF1-AS1, DMXL1, DNAAF5, DNAH17, DNAH2, DNAJB2, DNAJC12, DNAJC25, DNAJC25-GNG10, DNAJC27, DNAJC27-AS1, DNAJC28,
DNALI1, DNASE1L3, DNM2, DNMT1, DNMT3B, DOP1B, DPP3, DPY19L2P3, DRC10, DRC3, DRG1, DSCAML1, DST, DTWD1, DUSP10, DUSP26, DUSP6, DVL3, DYNC1I2, DYNC1LI2, DYNC2I1, DYNC2I2, DYRK2, DYSF, E2F2,
E2F3, E2F7, E4F1, EAF2, EARS2, EBAG9, EBLN3P, EDC4, EDEM2, EDF1, EEF1A1, EEF1G, EFR3B, EHBP1, EHBP1L1, EHF, EHMT2, EID1, EIF2AK1, EIF2B4, EIF2D, EIF3A, EIF3D, EIF5B, ELAPOR2,
ELF1, ELMO2, EMC10, EMC7, EML6, ENAH, ENKD1, ENKUR, ENPP7P10, ENPP7P7, ENPP7P8, ENSG00000112541, ENSG00000116957, ENSG00000119812, ENSG00000120341, ENSG00000120709, ENSG00000132204, ENSG00000144455, ENSG00000145391, ENSG00000156273, ENSG00000157306, ENSG00000158169, ENSG00000163156, ENSG00000167807, ENSG00000171570,
ENSG00000171714, ENSG00000174840, ENSG00000176124, ENSG00000180071, ENSG00000181222, ENSG00000182621, ENSG00000184220, ENSG00000186301, ENSG00000186369, ENSG00000196295, ENSG00000197182, ENSG00000204860, ENSG00000206120, ENSG00000213160, ENSG00000214439, ENSG00000214832, ENSG00000214999, ENSG00000215440, ENSG00000216519, ENSG00000219993, ENSG00000220804, ENSG00000223282, ENSG00000223509, ENSG00000223653, ENSG00000223799,
ENSG00000224092, ENSG00000224311, ENSG00000224565, ENSG00000224786, ENSG00000224869, ENSG00000224897, ENSG00000225216, ENSG00000225742, ENSG00000225807, ENSG00000226133, ENSG00000226478, ENSG00000226875, ENSG00000226912, ENSG00000227028, ENSG00000227141, ENSG00000227227, ENSG00000227398, ENSG00000227589, ENSG00000227644, ENSG00000227755, ENSG00000228065, ENSG00000228161, ENSG00000228327, ENSG00000228404, ENSG00000228624,
ENSG00000228782, ENSG00000228903, ENSG00000229228, ENSG00000229338, ENSG00000229473, ENSG00000230323, ENSG00000230428, ENSG00000230866, ENSG00000230992, ENSG00000231304, ENSG00000231424, ENSG00000231711, ENSG00000231881, ENSG00000232354, ENSG00000233099, ENSG00000233275, ENSG00000233383, ENSG00000233483, ENSG00000233590, ENSG00000233644, ENSG00000233672, ENSG00000234076, ENSG00000234233, ENSG00000234323, ENSG00000234692,
ENSG00000234772, ENSG00000234928, ENSG00000235021, ENSG00000236244, ENSG00000236255, ENSG00000236939, ENSG00000237053, ENSG00000237138, ENSG00000237453, ENSG00000237797, ENSG00000237945, ENSG00000240766, ENSG00000241098, ENSG00000242073, ENSG00000242267, ENSG00000243498, ENSG00000243810, ENSG00000244560, ENSG00000244573, ENSG00000244627, ENSG00000245526, ENSG00000247228, ENSG00000248275, ENSG00000249307, ENSG00000249311,
ENSG00000249494, ENSG00000249519, ENSG00000249540, ENSG00000249679, ENSG00000250938, ENSG00000251079, ENSG00000251209, ENSG00000251309, ENSG00000251635, ENSG00000253100, ENSG00000253429, ENSG00000253720, ENSG00000254279, ENSG00000254732, ENSG00000254929, ENSG00000255234, ENSG00000255507, ENSG00000255517, ENSG00000255563, ENSG00000256073, ENSG00000256810, ENSG00000257135, ENSG00000257155, ENSG00000257379, ENSG00000257488,
ENSG00000257489, ENSG00000258017, ENSG00000258120, ENSG00000258511, ENSG00000258666, ENSG00000258675, ENSG00000258728, ENSG00000258752, ENSG00000258790, ENSG00000258957, ENSG00000259251, ENSG00000259467, ENSG00000259532, ENSG00000259570, ENSG00000260007, ENSG00000260272, ENSG00000260572, ENSG00000260658, ENSG00000260678, ENSG00000261226, ENSG00000262560, ENSG00000262587, ENSG00000262691, ENSG00000262818, ENSG00000262879,
ENSG00000263212, ENSG00000263252, ENSG00000263312, ENSG00000263781, ENSG00000264031, ENSG00000264187, ENSG00000264488, ENSG00000264714, ENSG00000264914, ENSG00000265061, ENSG00000265233, ENSG00000266149, ENSG00000266904, ENSG00000267140, ENSG00000267278, ENSG00000267583, ENSG00000267618, ENSG00000267654, ENSG00000267676, ENSG00000267852, ENSG00000267858, ENSG00000268564, ENSG00000268744, ENSG00000268870, ENSG00000269014,
ENSG00000270024, ENSG00000270136, ENSG00000270149, ENSG00000270352, ENSG00000270694, ENSG00000270866, ENSG00000270982, ENSG00000271741, ENSG00000271938, ENSG00000271949, ENSG00000271959, ENSG00000272053, ENSG00000272476, ENSG00000272679, ENSG00000272822, ENSG00000272896, ENSG00000273129, ENSG00000273432, ENSG00000273712, ENSG00000273812, ENSG00000274468, ENSG00000274798, ENSG00000276089, ENSG00000277108, ENSG00000277496,
ENSG00000277602, ENSG00000277859, ENSG00000278013, ENSG00000278050, ENSG00000278144, ENSG00000278404, ENSG00000278918, ENSG00000278945, ENSG00000279035, ENSG00000279093, ENSG00000279539, ENSG00000279742, ENSG00000279812, ENSG00000279886, ENSG00000279901, ENSG00000280161, ENSG00000280426, ENSG00000280987, ENSG00000281039, ENSG00000281311, ENSG00000281641, ENSG00000283430, ENSG00000283467, ENTPD5, ENTPD8,
ENY2, EOMES, EPB41L3, EPGN, EPHX1, EPS8L1, ERBB3, ERC1, ERC2, ERCC1, ERFE, ERI2, ERP29, ESPN, ETFA, ETFDH, EVI5, EVI5L, EVL, EWSAT1, EXD2, EXD3, EXOC3L4, EXOC4, EXOSC3,
EXOSC8, EYS, F11R, F8, FA2H, FADD, FAF2, FAM117B, FAM13C, FAM149A, FAM167A-AS1, FAM174A, FAM174A-DT, FAM20C, FAM222A, FAM227B, FAM228B, FAM76A, FAM86DP, FAM86EP, FAN1, FARP2, FASN, FASTKD1, FBLN7,
FBXL14, FBXL16, FBXL19, FBXO10, FBXO24, FBXO8, FBXW9, FCGRT, FCHO1, FCN2, FDX2, FEM1A, FERRY3, FGD4, FHIP1A, FHIP1A-DT, FHL1, FHL1P1, FHL2, FIG4, FIGN, FIGNL2, FITM1, FLCN, FLYWCH1-AS1,
FMNL3, FNDC5, FOCAD, FOLR1, FOS, FOXA3, FOXK2, FOXN2, FOXP1, FOXP2, FRMD1, FRMD5, FSTL5, FTO, FUNDC2, FURIN, FUT8, FXYD6-AS1, FZR1, GABARAP, GABRB3, GABRG3, GADD45G, GAL3ST1, GALK2,
GALNS, GALNT13, GALNT16, GALNTL6, GALT, GARIN5A, GARS1, GATM, GBA1, GBA1LP, GBP5, GCAT, GCH1, GET3, GFPT2, GFY, GGCX, GGNBP2, GIHCG, GINM1, GIPC1, GIT1, GJC1, GLB1L2, GLE1,
GLI1, GLOD4, GLP2R, GLRX5, GLT8D2, GMCL1, GMDS, GNB3, GNB5, GNG8, GNL1, GNS, GOLGA8A, GOLM2, GOLPH3L, GPAM, GPBP1, GPC2, GPHRA, GPNMB, GPR180, GPR39, GPRIN3, GRB2, GRB7,
GRHL3, GRIK5, GRK4, GRN, GRPR, GSDME, GSE1, GSG1, GSG1L2, GSK3A, GSN, GSTCD, GSTP1, GSTZ1, GTF2F2P2, GTF2IP4, GUCD1, GUSB, H2BC5, H2BC6, H3-3B, H3C1, H4C2, H4C4, HACL2,
HADH, HARBI1, HAUS7, HBS1L, HCFC1-AS1, HCFC2, HCG27, HDAC1, HDAC5, HDAC6, HDAC9, HDDC3, HDGF, HELZ2, HEMK1, HEXD, HEXIM1, HIF1A, HIF1AN, HIF3A, HIGD1B, HIGD1C, HIKESHI, HIP1R, HIRA,
HIST2H2AA3, HLCS, HMBOX1, HMG20B, HMGB1, HMGCL, HMGCR, HMGN2, HNRNPA0, HNRNPAB, HNRNPC, HNRNPH3, HNRNPL, HNRNPLL, HOMEZ, HOOK1, HOXA6, HSD11B1L, HSD17B1-AS1, HSD17B4, HSD17B8, HSF1, HSF2BP, HSPA14, HSPA4L,
HSPB9, HSPBP1, HTD2, HTR5A, HTRA2, HTT-AS, HYAL3, HYPK, ID2, ID2-AS1, IDH2, IDNK, IDUA, IER3, IFFO2, IFRD2, IFT172, IGFLR1, IGHJ2, IGHJ2P, IGHJ3, IGHJ4, IGHV3-66, IGLV1-40, IGLV6-57,
IGSF11, IL10RB, IL11RA, IL17RC, IL2RB, IL5, ILF3, ILF3-DT, IMP4, IMPG1, INHBE, INKA1, INKA2, INO80C, INPP1, INPP4B, INPP5A, INPPL1, INSM1, INSYN2A, INTS12, INTS13, INTS9, IPO7, IQCB1,
IQCH, IRF1, IRF2BP1, ISCA1, ISL1, ISL1-DT, ITPR1, ITSN1, JADE1, JAK1, JAKMIP2, JMJD1C, JUNB, KAT2A, KAT6A, KAT6B, KAT8, KBTBD4, KBTBD6, KBTBD6-DT, KCNB2, KCNJ2, KCNJ2-AS1, KCNJ5-AS1, KCNN4,
KCNQ2, KCNS3, KCTD19, KCTD5, KDM2A, KDM4C, KIAA0586, KIAA0825, KIAA1191, KIAA1614, KIAA1671, KIF1A, KIF20A, KIF23, KIF23-AS1, KIFC2, KIFC3, KIRREL2, KLC1, KLC2, KLF13, KLF4, KLHDC9, KLHL12, KLHL22,
KLKB1, KMT2C, KMT2D, KMT5A, KMT5C, KRABD2, KRT14, KRT19, KRT8, KRTAP12-1, KSR2, LAD1, LAMA5, LAMA5-AS1, LAMB3, LANCL2, LAPTM4B, LCN15, LCORL, LDHA, LENG8, LETMD1, LFNG, LGALS3BP, LGR6,
LHFPL3-AS1, LHFPL5, LIG4, LIMA1, LIMCH1, LIMD2, LIMK2, LIN52, LIN7B, LINC00052, LINC00189, LINC00323, LINC00330, LINC00488, LINC00602, LINC00852, LINC00867, LINC00957, LINC00970, LINC01109, LINC01260, LINC01275, LINC01322, LINC01409, LINC01497,
LINC01524, LINC01550, LINC01563, LINC01587, LINC01679, LINC01915, LINC01972, LINC01993, LINC02024, LINC02112, LINC02168, LINC02226, LINC02240, LINC02271, LINC02482, LINC02614, LINC02688, LINC02846, LINC02901, LINC02980, LINC02981, LINC03062, LINC03100, LINC03146, LINC03235,
LIPG, LLGL2, LMO3, LNC-LBCS, LOC100128770, LOC100288208, LOC100419318, LOC100421116, LOC100507336, LOC101927259, LOC101927702, LOC101929227, LOC101929305, LOC101929566, LOC102467226, LOC105369329, LOC105369515, LOC105370792, LOC105371574, LOC105376060, LOC105379109, LOC107983981, LOC107985789, LOC107986453, LOC112268270,
LOC124900312, LOC124900638, LOC124903567, LOC124904154, LOC124904522, LOC124904613, LOC124904890, LOC127814295, LOC441179, LONP2, LONRF2, LONRF3, LPCAT4, LRBA, LRCH4, LRMDA, LRP8, LRR1, LRRC14B, LRRC36, LRRC37A3, LRRC37A5P, LRRC37B, LRRC38, LRRC41,
LRRC43, LRRC46, LRRC51, LRRC78P, LRRC8C, LRRC8C-DT, LRRC9, LRRN1, LRRN4, LRTM2, LSP1, LSP1P4, LTBR, LUZP1, LYRM9, LYSMD1, LYSMD2, LYST, LZTS1, LZTS2, MACF1, MAD1L1, MAD2L1, MADD, MADD-AS1,
MAF1, MAFA, MAFB, MAG, MAMSTR, MAN1B1, MAN1B1-DT, MAN2A2, MAP1LC3A, MAP1LC3B, MAP2K1, MAP2K4, MAP3K6, MAP3K7CL, MAP4, MAP7D1, MAPK8IP3, MAPKBP1, MARCHF10, MARCHF10-DT, MARCHF3, MATN1-AS1, MBD1, MBD3, MBLAC2,
MBNL1, MBNL3, MBP, MC2R, MC4R, MCC, MCCC1, MCEE, MCF2L, MCF2L2, MCL1, MCM3, MCM4, MCM6, MCM9, MCRIP1, MCRIP2P2, MDC1, ME3, MED15, MED16, MED18, MED21, MED24, MED26,
MED27, MED4, MEGF10, MEGF6, MEST, METRNL, METTL15, METTL16, METTL9, MFAP4, MFGE8, MFNG, MFSD11, MFSD2A, MGAT1, MGAT5B, MGC16275, MGLL, MGME1, MGRN1, MGST3, MIAT, MICOS10, MICOS13, MIDN,
MINDY1, MINK1, MIPEPP3, MIR1538, MIR154, MIR193BHG, MIR210, MIR210HG, MIR3180-5, MIR33B, MIR3621, MIR3678, MIR375, MIR4458HG, MIR4639, MIR4681, MIR4692, MIR4710, MIR548H3, MIR5695, MIR5696, MIR589, MIR635, MIR646, MIR647,
MIR6892, MIR7-3HG, MIR7155, MIR7159, MIR924HG, MIR99AHG, MIS18A, MISP, MKS1, MLEC, MLLT6, MLYCD, MMAB, MMACHC, MMP11, MMP16, MMP17, MNS1, MOB2, MOB4, MORC4, MORN1, MORN3, MPC2, MPHOSPH10,
MPHOSPH6, MPHOSPH8, MPRIP, MRFAP1L1, MRFAP1L2, MRM3, MRPL11, MRPL24, MRPL34, MRPL37, MRPL39, MRPL46, MRPL53, MRPL9, MRPS11, MRPS15, MRPS17, MRPS22, MRPS27, MRTFA, MSANTD1, MSI2, MSMO1, MT1X, MTA1,
MTERF3, MTERF4, MTHFR, MTMR14, MTMR3, MTPAP, MTRFR, MTTP, MUC4, MUS81, MVK, MXI1, MYCL-AS1, MYH10, MYH7B, MYLK2, MYMX, MYO15A, MYO19, MYO1C, MYO5C, MYO7B, MYT1L, MZF1, N4BP2,
NAA25, NAA30, NAA60, NABP1, NADK2, NAGK, NAMPT, NAMPT-AS1, NANOS1, NANS, NAPA, NARF, NARF-AS2, NARS1, NBEA, NBEAL1, NBEAL2, NBPF12, NBPF15, NBPF25P, NCAM1, NCAPD3, NCAPG2, NCBP1, NCEH1,
NCKAP5L, NCOA1, NCOA4, NCOR2, NDC1, NDRG1, NDST3, NDST4, NDUFA6, NDUFA6-DT, NDUFAF3, NDUFAF5, NDUFB7, NDUFC1, NDUFS3, NEAT1, NEK11, NEK2, NEK2-DT, NEK6, NELFA, NELFE, NELL1, NEU1, NEUROD1,
NEUROD2, NFAT5, NFATC4, NFE2L1, NFIC, NFIL3, NFYB, NHLH1, NHLRC2, NHLRC3, NHSL3, NIBAN3, NIP7, NIPSNAP2, NKAIN1, NMD3, NME1, NME1-NME2, NMNAT3, NOL4, NOL4L, NOLC1, NOMO1, NONO, NOP10,
NOP14, NOXO1, NPEPPSP1, NPHP3, NPHP3-ACAD11, NPIPA6, NPLOC4, NPNT, NPPA, NPR1, NPRL2, NR1D1, NR1H3, NR4A1, NR4A3, NRCAM, NRG1, NRXN3, NSG2, NSL1, NT5C3A, NT5E, NTAN1, NTAQ1, NTHL1,
NTN3, NTRK1, NTRK3, NUBPL, NUCKS1, NUDCD1, NUDT15, NUDT9, NUF2, NUFIP2, NUMA1, NUMA1-AS1, NUMBL, NUP153, NUP205, NUP214, NUSAP1, NUTF2, NUTM1, NYAP1, NYNRIN, OAS1, OAZ3, OC90, OCIAD2,
ODC1, OIP5, OMA1, OR7A5, ORAI1, ORC6, ORMDL3, OSBP2, OSBPL5, OSBPL7, OSBPL9, OSER1, OTUB1, OTUD7A, OVOL2, P2RY6, P3H4, PABPC5-AS1, PACRG, PACS1, PACS2, PACSIN2, PAFAH1B3, PALLD, PANK3,
PANK4, PANO1, PARN, PARVG, PAX2, PC, PCDH9, PCGF5, PCIF1, PCLAF, PCNT, PCNX2, PCSK9, PDCD1, PDCD10, PDCD2, PDCD4, PDCD7, PDE6D, PDE8A, PDE9A, PDIA5, PDRG1, PDXP, PDZD11,
PDZD7, PDZRN4, PEPD, PES1, PFKM, PGAM5, PGBD4, PGM1, PGM3, PGS1, PHF12, PHF19, PHF21A, PHF7, PHLDB1, PHLDB3, PHLPP2, PHOSPHO2, PIAS4, PICALM, PICK1, PIDD1, PIGF, PIGN, PIGW,
PIK3R3, PIP4P1, PIPOX, PITHD1, PITRM1, PITX1-AS1, PKD1, PKIA, PKM, PKP2, PLA2G4B, PLAC8, PLAC9, PLBD2, PLCB4, PLD5, PLEKHA6, PLPP4, PLRG1, PML, PNISR, POLA2, POLE, POLG, POLR2J4,
POLR3B, POLR3G, POLRMTP1, POM121C, POMT1, POMT2, POMZP3, POP4, POR, POT1, PPCDC, PPFIA4, PPIA, PPIAP68, PPID, PPIL2, PPM1A, PPM1K, PPM1K-DT, PPM1L, PPOX, PPP1R11, PPP1R12B, PPP1R12C, PPP1R18,
PPP1R37, PPP1R3E, PPP2R1A, PPP2R1B, PPP2R2B, PPP2R3C, PPP2R5B, PPP3CA, PPP3CA-DT, PPP6R1, PPRC1, PRCC, PRCP, PRDX2, PREPL, PREX1, PRIM2, PRMT2, PRMT5, PRMT5-DT, PRORP, PROSER1, PRPF31, PRPF40A, PRPH,
PRR11, PRR13, PRR15L, PRR27, PRR3, PRR36, PRR5L, PRRC2B, PRSS23, PRSS53, PSG5, PSMA3-AS1, PSMB2, PSMC3, PSMD10, PSMD12, PSMD14, PSMD3, PSMD4, PSMD5, PSMD8, PSME1, PSTPIP1, PTCH1, PTDSS1,
PTDSS2, PTGES3L, PTGES3L-AARSD1, PTGS2, PTK2, PTK7, PTMA, PTPN1, PTPN6, PTPRG, PTPRU, PUM1, PURA, PVALEF, PXN-AS1, PXYLP1, PYCR1, QARS1, QSOX2, R3HDM1, RAB18, RAB26, RAB2A, RAB33B, RAB33B-AS1,
RAB34, RAB3D, RAB4B, RABEP2, RABGAP1L, RAD50, RAD51AP1, RAD51D, RAD9A, RAI1, RALBP1, RALYL, RANBP3, RANGAP1, RANGRF, RAP1GAP2, RARA, RASAL3, RAVER2, RBAK, RBAK-RBAKDN, RBBP8P2, RBCK1, RBFOX2, RBIS,
RBM10, RBM17, RBM19, RBM24, RBM39, RBPJ, RBX1, RCAN1, RCBTB2, RCE1, RCN1, RCOR2, RECQL4, RECQL5, RELCH, REPIN1, RER1, RETNLB, REXO2, REXO5, RFC2, RFESD, RFX1, RFX5, RGL3,
RGR, RGS12, RGS17, RGS5, RGS9, RHBDD1, RHBDD2, RHOQ-AS1, RIF1, RIN1, RIOK1, RIOK2, RIOK3, RIPOR2, RN7SKP16, RN7SKP179, RN7SKP276, RN7SKP286, RN7SKP92, RN7SL147P, RN7SL417P, RN7SL473P, RNA5SP132, RNA5SP432, RNA5SP45,
RNF11, RNF123, RNF139, RNF139-DT, RNF149, RNF183, RNF186, RNF213, RNF216, RNF38, RNF44, RNU2-49P, RNU5B-1, RNU5D-1, RNU6-1236P, RNU6-223P, RNU6-92P, RNVU1-27, RNVU1-34, RO60, ROBO1, ROBO2, ROCK1, ROGDI, RORC,
RPA3, RPGRIP1L, RPH3AL, RPL17P1, RPL23, RPL23AP79, RPL28, RPL29, RPL36, RPL36AP14, RPLP0, RPLP0P2, RPRD2, RPS13P8, RPS17, RPS19, RPS24, RPS29, RPS3AP26, RPS4XP15, RPS7, RPSAP54, RRAGB, RRBP1, RRP1B,
RTN1, RUNDC1, RUNDC3A, RUNX1T1, RWDD1, RWDD2A, RXYLT1, S100A11, S100PBP, S100Z, S1PR2, SAG, SALL2, SAMD8, SAMTOR, SAR1B, SARS2, SART1, SART3, SAT2, SAXO5, SBDS, SBF2, SCAF1, SCAF11,
SCAI, SCAP, SCARNA13, SCG3, SCMH1, SCN9A, SCNN1A, SCO2, SCOC, SCPEP1, SDC3, SDHAP2, SDK2, SDR42E1, SEC13, SEC14L1, SEC16A, SEC24C, SEC61B, SEC62, SEC63, SELENOH, SELENOM, SEMA3A, SEMA3D,
SEMA3E, SEMA4B, SEMA4C, SEMA6A, SERBP1, SERINC4, SERPINI1, SERTAD3, SERTAD3-AS1, SETD1A, SETD2, SETD5, SETDB2, SETMAR, SF3A3, SF3B2, SF3B6, SFPQ, SFSWAP, SGK3, SH2B1, SH2D6, SH3BGR, SH3BGRL3, SH3BP2,
SH3D19, SH3GLB1, SH3PXD2A, SH3RF1, SH3RF2, SHARPIN, SHBG, SHC4, SHCBP1, SHF, SIDT2, SIGMAR1, SIL1, SIRAL2, SIRT6, SIX5, SKIC2, SLA, SLC12A5, SLC15A4, SLC16A10, SLC19A2, SLC25A19, SLC25A26, SLC25A29,
SLC25A34, SLC25A51, SLC25A6P6, SLC27A5, SLC2A4RG, SLC2A5, SLC35B4, SLC36A1, SLC38A10, SLC38A7, SLC3A2, SLC44A1, SLC66A2, SLC66A3, SLC7A4, SLCO2B1, SLF1, SLF2, SLTM, SMAD4, SMAP1, SMAP2, SMARCA2, SMARCD2, SMARCE1,
SMBD1P, SMG1, SMG6, SMIM13, SMIM14, SMIM14-DT, SMPD4, SMTN, SNAI1, SNAI3, SNHG25, SNHG29, SNHG4, SNHG8, SNORA21, SNORA24, SNORA50C, SNORA74, SNORD104, SNORD49A, SNRNP35, SNRPD3, SNRPGP20, SNUPN, SNX16,
SNX17, SNX31, SNX5, SNX9-AS1, SOCS5, SORBS2, SORT1, SOX5, SP7, SPACA5, SPAG9, SPATA24, SPATA2L, SPATA31A6, SPEG, SPG11, SPINK9, SPINT2, SPMAP2, SPNS3, SPTAN1, SPTB, SPTBN2, SPTBN5, SREBF1,
SRFBP1, SRGAP1, SRPK1, SRRM2, SRSF1, SRSF10, SRSF2, SRSF4, SS18, SSBP1, SSX2IP, ST18, ST3GAL1, ST3GAL2, ST6GALNAC6, STAB1, STAG3, STAMBP, STAP2, STARD10, STAT1, STAT3, STAU1, STC2, STEAP2,
STEAP2-AS1, STIL, STK38, STK40, STMN1, STOX2, STRA6, STRADA, STRN, STX1A, STX6, STXBP1, STYX, SUCLG1, SUCO, SULT1A1, SULT2B1, SULT6B1, SUN1, SUN2, SUPT4H1, SUPT5H, SUPT6H, SVIP, SVOP,
SYCE1L, SYCE2, SYDE2, SYMPK, SYN1, SYN2, SYNAGE, SYNGR3, SYNPR-AS1, SYT8, SZRD1, TAC1, TAC3, TADA2A, TADA2B, TAF10, TAF13, TANC1, TAPBPL, TAPT1, TARS3, TATDN2, TATDN3, TBC1D24, TBC1D4,
TBC1D8, TBC1D8-AS1, TBCC, TBL1XR1, TBL3, TBX19, TC2N, TCAIM, TCF12, TCF4, TCN2, TCP11L1, TCP11L2, TDRKH, TDRKH-AS1, TECPR2, TECR, TEDC1, TEDC2-AS1, TEFM, TENM2, TENT5A, TESK2, TEX14, TFAP2A,
TFAP4, TFEB, TFPI, TFPT, TFR2, TGFB3, THAP4, THBS1, THNSL1, THOP1, THRA, THUMPD1, TIAL1, TIAM1, TIAM2, TIFA, TIMM22, TIMM44, TIMM9, TIPIN, TKFC, TLCD1, TLE3, TLE6, TLK1,
TLK2, TLR5, TM4SF4, TM7SF3, TMCO4, TMED2, TMED4, TMEM101, TMEM11, TMEM11-DT, TMEM115, TMEM116, TMEM123, TMEM127, TMEM134, TMEM141, TMEM145, TMEM170B, TMEM177, TMEM184A, TMEM198, TMEM205, TMEM216, TMEM274P, TMEM39B,
TMEM41A, TMEM45A, TMEM51, TMEM51-AS1, TMEM70, TMEM82, TMEM87B, TMF1, TMOD2, TMPRSS3, TMPRSS6, TMT1A, TNFAIP2, TNFSF13B, TNIP2, TNK1, TNNI1, TNNI2, TNS2, TOB1, TOB2, TOX2, TP53I11, TPCN1, TPM1,
TPM3P9, TPRKB, TRA2B, TRAF4, TRAPPC2L, TRAPPC3, TRAPPC9, TRBV6-1, TRD-AS1, TRIB1, TRIM2, TRIM29, TRIM3, TRIM32, TRIM37, TRIM52, TRIM62, TRIM65, TRIM66, TRIP4, TRMT10A, TRMT44, TRMU, TRNAU1AP, TRPM6,
TRPM8, TSC2, TSC22D4, TSEN34, TSGA10, TSKU, TSKU-AS1, TSPAN18, TSPAN33, TSPEAR-AS1, TSSC4, TSSK3, TSTD1, TSTD2, TTC33, TTC39B, TTC7A, TTF2, TTI2, TTLL3, TTLL7, TTYH2, TUBA1A, TUBA1B, TUBB8B,
TUBGCP4, TUFM, TUFT1, TXLNA, TXN2, TXNDC9, TYW1, U2AF2, U95743.1, UACA, UBE2CP2, UBE2O, UBE2Q1, UBE3C, UBFD1, UBR3, UBTD1, UBTF, UBXN2B, UBXN6, UCHL5, UFSP2, UGGT1, UGT3A1, UGT8,
UNC13D, UNK, UPF3A, UQCC4, UQCR11, URB1, URM1, USB1, USF1, USH2A, USP14, USP2, USP3-AS1, USP30, USP32, USP36, USP48, USP5, USP9X, USPL1, UVRAG, UVSSA, VAMP1, VAMP8, VAPA,
VCL, VCPIP1, VDR, VEGFA, VGLL3, VMA22, VPS13C, VPS18, VPS26B, VPS35, VPS37A, VPS45, VPS50, VRK1, VWA5A, VWA5B2, WARS1, WASHC2C, WASHC2FP, WBP4, WDFY3, WDFY3-AS2, WDR12, WDR25, WDR55,
WDR6, WDR7, WDR90, WDTC1, WEE2-AS1, WHAMM, WIZ, WNK1, WNT10A, WNT5B, WRNIP1, WSCD1, XKR4, XPO1, XPOT, XPR1, XRCC2, XRCC5, XXYLT1, YARS1, YEATS2, YIF1A, YJU2, YKT6, YPEL5,
YTHDC1, YTHDF1, Y_RNA, ZBTB12, ZBTB14, ZBTB18, ZBTB35, ZBTB43, ZC3H11A, ZC3H12C, ZC3H7B, ZDHHC1, ZDHHC12, ZDHHC14, ZDHHC24, ZFAND1, ZFAT, ZFHX2, ZFP2, ZFP3-DT, ZFPM2, ZFYVE28, ZHX3, ZKSCAN5, ZMYM6,
ZMYND8, ZNF133, ZNF136, ZNF182, ZNF195, ZNF2, ZNF217, ZNF219, ZNF235, ZNF251, ZNF26, ZNF280B, ZNF3, ZNF324B, ZNF337, ZNF33B, ZNF341-AS1, ZNF354A, ZNF354B, ZNF383, ZNF423, ZNF431, ZNF443, ZNF444, ZNF45,
ZNF451, ZNF491, ZNF506, ZNF510, ZNF513, ZNF514, ZNF557, ZNF568, ZNF56P, ZNF585B, ZNF688, ZNF70, ZNF717, ZNF737, ZNF749, ZNF761, ZNF765, ZNF775, ZNF790-AS1, ZNF799, ZNF829, ZNF875, ZNF892, ZNG1A, ZNG1E,
ZNRF2, ZP3, ZRANB3, ZSCAN25, ZYX
